Organism: Macaca mulatta
Source: Gene Ontology annotations
Aspect: biological process
Evidence codes: IEA electronic annotation

Genes annotated directly: involved in, IEA (5):
- PAX6 (paired box 6)
- HIPK1 (homeodomain interacting protein kinase 1)
- PITX2 (paired like homeodomain 2)
- HIPK2 (homeodomain interacting protein kinase 2)
- FOXE3 (forkhead box E3)

GO term: iris morphogenesis
The process in which the iris is generated and organized. The iris is an anatomical structure in the eye whose opening forms the pupil. The iris is responsible for controlling the diameter and size of the pupil and the amount of light reaching the retina.
Identifier: GO:0061072
Parent terms: is a anatomical structure morphogenesis; part of camera-type eye morphogenesis
